GO term: response to stilbenoid
Species: Gallus gallus
Database: Gene Ontology annotations
Description: Any process that results in a change in state or activity of a cell or an organism (in terms of movement, secretion, enzyme production, gene expression, etc.) as a result of exposure to a stilbenoid. Stilbenoids are secondary products of heartwood formation in trees that can act as phytoalexins. Stilbenoids are hydroxylated derivatives of stilbene. They belong to the family of phenylpropanoids and share most of their biosynthesis pathway with chalcones.
Identifier: GO:0035634
Parent terms: is a response to chemical
Aspect: biological process
Evidence codes: IEA electronic annotation

Genes annotated directly (3):
- CIDEA (cell death-inducing DFFA-like effector a): involved in, IEA
- CD36 (CD36 molecule): involved in, IEA
- APOA4 (apolipoprotein A4): involved in, IEA
